Gene list: FOXA1 27197147 Chip-Seq ENDOMETRIOID-ADENOCARCINOMA Human
Species: Homo sapiens
Database: Enrichr library ChEA 2022
Study: PMID:27197147
Set type: target genes near binding peaks of a transcription factor in ChIP experiments
Resource: https://maayanlab.cloud/chea3/

Genes (462):
RPLP1 TEX14 ARHGAP10 REPS2 FMN1 TCF7L2 ANO5 KCNJ15 CELF3 TPRG1 SLC25A24 FOXJ3 OR2V2 ACHE IL1R1 B3GALT5 EREG RNF24 GTF2E1 GCNT3 ENTPD1 SMAD7 CDC42EP3 DUSP6 LCOR
NPSR1 ALG10B COBL MAML3 COL21A1 EPS15L1 B3GAT1 KRT18 SAT1 MCHR1 RASD1 ZFHX3 MPZL1 ICAM2 CD58 LYZ TEK SCNN1B GREM1 GRAP KIF12 PLEKHH2 IRX5 CAPN8 SALL3
CHRNA9 SKIL LBR CBX4 SOX9 GPCPD1 DHX40 KLF12 MAGEL2 DACH1 ERN1 TP53TG3 TUBB2A VWA3B PIGR MMADHC SERINC5 TMTC4 ITPR2 GPR37L1 TPRG1L STK24 SOX11 NCALD HNF1A
GSTA2 PRKAB1 CD180 SLC9A8 DISC1 ZNF665 RHEB BCL11A PTPN11 JARID2 PIK3AP1 ITGB5 CCDC33 IGFBP4 CWC27 ABCB1 CD9 ARHGEF1 SLC6A6 COL12A1 CYP2E1 GLUD2 UPB1 APOO ERG
GLYATL1 RNF43 KLF4 UCP2 CPXCR1 BTG1 SLC11A2 MEGF11 CCL28 GJA10 ARL6 FBXO15 WDR74 MASP1 TRIM34 DTL GCM1 THADA SLC7A5 SRD5A3 SNTB1 ING2 TLE3 NFIX VPS53
BAHCC1 POLR1A TRMT61A TGM2 FNTA HHIPL2 CA8 BMP2 LGR6 AMBN NHSL3 TXNDC11 PTP4A1 ASPH TRIM2 NPY IKZF2 CCDC83 INSR HES1 TGFBR2 DYNC2LI1 PTK6 TERF2 IL17RE
MAPKAP1 CAND1 NDUFA10 FAM86B1 MFSD6L CLDN10 KLF5 VILL GNE APOB ACSL5 PTTG2 UBE2E2 PDK4 GRHL2 IL6R KRT7 TMEM170B MAP3K14 DYRK1A KIAA0040 MC5R C4BPA CPEB3 TMEM132D
MEF2D IPO5 MYO5C TOX3 SPATA13 FAT2 KRT23 TET2 ATP8B4 SLC45A1 EXOC2 BMPER NID1 MTMR14 ELF3 SNX16 RNASE3 GATAD2A PGRMC2 MYOF CALM1 CYP4X1 AMN1 SPATA12 CDKAL1
TNFSF18 STX6 UACA SMPD3 SIPA1L1 ABHD13 DRD1 FCHSD2 XBP1 LGR5 ANP32E ADAT1 POLD4 SLC35F5 ERC2 MATN1 SHROOM2 KLHL18 REN EPN2 KIF5B OSR1 MKI67 PRKCH GLCCI1
STXBP6 CHD2 TSPAN8 SLC22A2 DNAH5 GDF6 RPL22L1 EFR3A HS1BP3 TFF3 BCL10 GBX2 WDR72 SIRT4 ATP8B1 SOX13 ST18 C1QTNF3 TMEM60 MECOM ZFPM2 NT5E SLC22A16 TTC24 ELOVL6
MAX NOTCH2 AADACL4 LFNG TPD52 MMD CRIP3 FMNL2 TNFSF15 ZNF596 ZBED1 FGFR2 EMILIN2 HIP1 FZD5 SIRAL1 NUDT19 MAP1LC3B ITGBL1 GTF2E2 TSPAN15 SPOCK1 CNOT3 GALNT10 RFK
NKAIN3 IRF2BP2 CUEDC1 CLIC4 FRMD6 HIBADH NEDD9 CR1L ENAH GRAMD1A CBR4 CMIP PRSS41 SORL1 EEPD1 PPP2R5A SPINK1 BHMT ASXL1 GLRA2 ZZZ3 CLIC5 PRKRIP1 PLXDC2 SH3PXD2A
NRP1 DGKG ENO1 MAFB RD3 JAG1 PIK3R3 INTS7 COL28A1 SCN7A POLR2E BTRC TBL1X UTP3 DAPK2 BHLHE40 SALL1 MOXD1 GAB1 FEM1B SCYL3 PFKFB2 UBXN10 PDP1 TGIF1
MYLIP SRGAP2 MFAP3 TNFSF10 CERK TMED10 ITM2A SRL TMEM181 HMCN1 BTNL8 FAM161B RHOU MSH5 MED18 ANKRD35 MIER1 KCNK15 PEX13 ETAA1 ZNF83 BCAS1 MRPS18A AGTPBP1 ASXL3
MAP3K1 KIF13B PGBD2 LAMA1 TMEM205 TPD52L1 SPRY3 DHRS3 ZNF608 NRIP1 CASD1 SLC44A3 SLC1A2 USP14 ECT2 TNKS LBH MCHR2 UNC5CL ADAMTS18 TECRL MSH2 TM4SF1 ITGB6 MCPH1
MS4A7 KLF3 EPHA4 MYOCD CTSH DHRS2 RAB3GAP1 BFAR RIT2 PTGFRN DCTPP1 TMEM62 MARCKSL1 ATXN10 CHD6 DUSP10 CP TMEM177 GARNL3 TACR1 AREG COL23A1 CYP27C1 EFHC2 PNPLA7
IRS2 GAPVD1 TBL1XR1 CD55 ALDH2 NAV1 LRBA WFDC2 SGMS1 KLHDC2 CLSTN1 PTPRD ARG1 KRT39 HOXC10 IGSF5 NANS SIK1 MET TYW2 TUBA4B CRYL1 PAK1 SGPP1 CEACAM21
SLC9A2 RASSF6 PPP2R2A STARD4 SLC1A5 PGR ZKSCAN1 RAB4A PTP4A2 TDRD7 GDF15 XKR8 TRIB1 TFCP2L1 FOXL1 CLDN12 FHDC1 OSBPL8 KCTD6 PDHX FGF3 ANKRD10 PRCP TBC1D8 PSMD7
LYL1 RAI14 TUBA1C FHAD1 HOOK3 PROM1 LACTB TRH TMEM106A PTPN1 ZMYND11 RARA
